chromatin remodeling (GO:0006338)
Caenorhabditis elegans, WormEnrichr library Coexpression Predicted GO Biological Process 2018

Set type: genes predicted for the term from their co-expression with genes already linked to it

Genes (153):
acin-1, alg-2, ani-1, arf-1, asd-1, ash-2, bir-1, bra-1, brc-1, bub-3, bud-31, capg-1, cav-1, ccr-4, cdc-14, cdc-25.2, cdk-4, cdl-1, cdt-1, cec-4, ced-4, ced-9, ceh-43, cht-1, cks-1,
cnt-2, coh-1, copz-1, cpf-2, crn-1, ctr-9, cya-1, cyb-1, cyd-1, cyk-4, dao-5, dhhc-1, dpff-1, dpy-22, dpy-26, dpy-27, dpy-30, dscc-1, efl-1, elof-1, elt-1, emb-5, epg-2, epg-7, eya-1,
F22B5.10, F33H2.3, flh-3, gei-4, gfi-3, gfl-1, ham-3, hcp-6, hel-1, his-72, hlh-14, hlh-2, hmg-1.1, hmg-1.2, hpl-2, hrpa-1, hst-6, icp-1, isw-1, kbp-2, kle-2, let-418, lgg-1, lin-15B, lin-35,
lin-37, lin-53, lin-54, lin-65, lin-66, lnp-1, lsy-2, mag-1, mcm-7, mdf-2, mdt-18, memb-1, mig-14, mis-12, mom-5, mrg-1, ndc-80, nono-1, npp-4, nrde-3, panl-3, pap-1, pbrm-1, pcn-1, phf-10,
pig-1, pix-1, pola-1, pri-1, prp-40, R04A9.7, rfc-3, rnp-2, rnp-3, rnp-4, rnp-7, rpa-2, rpb-7, rsp-2, rsp-4, rsp-6, rsp-8, sam-4, sas-6, sdc-1, set-1, sex-1, sftb-2, skp-1, smo-1,
sms-2, snfc-5, snr-1, snr-3, snr-4, snrp-3, spat-3, spdl-1, swan-1, swsn-1, swsn-2.2, sys-1, tam-1, tba-1, tipn-1, top-1, top-2, tsp-21, uaf-2, ubc-3, unc-37, unc-84, ung-1, wdr-46, wrm-1,
xnp-1, zen-4, ztf-11
